os suspensorium
Danio rerio, ZFIN single-gene phenotypes, by affected structure or process

Thin, rod-shaped, anteroventrally directed membrane bone that develops as a separate outgrowth  from the cartilage parapophysis of the fourth vertebra; develops ventrally to curve around the anterior head of the swim bladder. It articulates with the tripus at the tripus-swim bladder connection. Often termed a fifth Weberian ossicle.

Identifier: ZFA:0001171
Parent terms: is a endochondral bone; is a membrane bone; part of Weberian ossicle; part of vertebra 4
Aspect: zebrafish anatomy

Genes whose perturbation gives this phenotype (1):
- hoxc6a (homeobox C6a): (absent) hoxc6a<sud122/sud122> ZDB-PUB-240629-7
